# HLA-A specific activating MHC class I receptor activity

Organism: Mus musculus
Source: Gene Ontology annotations
Aspect: molecular function
Evidence codes: IEA electronic annotation; ISO sequence orthology; ISS sequence or structural similarity

Combining with a MHC class I molecule of the HLA-A subclass to mediate signaling that activates a lymphocyte.

Genes annotated directly (2):
- Ctsh (cathepsin H): enables, ISS; IEA; ISO
- Klrd1 (killer cell lectin-like receptor, subfamily D, member 1): enables, IEA; ISO

Identifier: GO:0030108
Parent terms: is a activating MHC class I receptor activity
